Compounds and their targets, Probes & Drugs
Organism: Homo sapiens
Each line gives the genes, then the name.

DDC (inhibitor; drug target) -> Foscarbidopa
DDHD2 (biochemical pActivity 8.89; cellular pActivity 8.44) -> KLH45
DDIT3 (cellular pActivity 5.92) -> ML291 Analog
DDIT3 (cellular pActivity 6.1) -> ML291
DDIT3 (cellular pActivity 6.16) -> ML291 Analog
DDIT3 (cellular pActivity 6.16) -> ML291 Analog
DDIT3 (cellular pActivity 6.22) -> ML291 Analog
DDIT3 (cellular pActivity 6.22) -> ML291 Analog
DDR1 (biochemical pActivity 5.61); PDGFRB (biochemical pActivity 5.21; cellular pActivity 5.54); PDGFRA (biochemical pActivity 6.88; cellular pActivity 7.47) -> PDGFRα kinase inhibitor 1
DDR1 (biochemical pActivity 6.48) -> G-25
DDR1 (biochemical pActivity 6.85) -> US9695118, 8
DDR1 (biochemical pActivity 7.42) -> US9695118, 4
DDR1 (biochemical pActivity 7.51) -> VAPBGCRAUJRZPO-UHFFFAOYSA-N
DDR1 (biochemical pActivity 7.66) -> US9567304, Compound N-9
DDR1 (biochemical pActivity 7.68; cellular pActivity 7.69); DDR2 (biochemical pActivity 6.84) -> PD128496
DDR1 (biochemical pActivity 7.82) -> US9567304, Compound F-54
DDR1 (biochemical pActivity 8.13) -> DDR1-IN-5
DDR1 (biochemical pActivity 8.3) -> GZD856 (formic)
DDR1 (cellular pActivity 4.66); DDR2 (cellular pActivity 4.81); MAPK14 (cellular pActivity 5.27) -> SR301
DDR1 (cellular pActivity 6.49) -> DDR1-IN-9
DDR1 (inhibitor; biochemical pActivity 5.95); GARS1 (inhibitor; biochemical pActivity 5.7); NTRK1 (inhibitor; biochemical pActivity 6.07) -> GW828206X
DDR1 (inhibitor; biochemical pActivity 8.64); KIT (inhibitor; biochemical pActivity 8.31) -> PMID23521020C7k
DDR2 (biochemical pActivity 5.72); DDR1 (biochemical pActivity 7.54; cellular pActivity 7.59) -> DDR1-IN-4
DDR2 (biochemical pActivity 7.03); KIT (biochemical pActivity 6.61); DDR1 (biochemical pActivity 8.15) -> PD084238
DDR2 (biochemical pActivity 8.49); FGFR1 (biochemical pActivity 7.51) -> FGFR1/DDR2 inhibitor 1
DDR2 (cellular pActivity 8.13); DDR1 (cellular pActivity 8.74) -> VU6015929
DDR2 (inhibitor; biochemical pActivity 6.63); DDR1 (inhibitor; biochemical pActivity 8.0) -> DDR1-IN-6
DDT (biochemical pActivity 4.57) -> PD131414
DDT (inhibitor; biochemical pActivity 5.82) -> compound 10b [PMID: 41766566]
DDX3X (biochemical pActivity 5.35) -> PD096062
DDX3X (biochemical pActivity 6.52) -> DDX3-IN-2
DDX3X (inhibitor; covalent) -> PD193667
DDX5 (modulator) -> SUPINOXIN
DEF (biochemical pActivity 5.66) -> PD004779
DEF (biochemical pActivity 5.98) -> PD004778
DEF (biochemical pActivity 7.52) -> GBB-83698
DEF (biochemical pActivity 7.89) -> PD004571
DEF (inhibitor) -> [HYDROXY(3-PHENYLPROPYL)AMINO]METHANOL
DEF (inhibitor) -> N-(2-Acetamido)Iminodiacetic Acid
DEF (modulator; biochemical pActivity 7.92) -> LANOPEPDEN
